EPAS1 (endothelial PAS domain protein 1) (part 1 of 3)
Homo sapiens, GTRD 20.06

Method: at least one ChIP-seq meta-cluster of the factor in the promoter, -1000 to +100 bp from the transcription start site

Bound genes (7801):
5S_rRNA, 7SK, A1BG-AS1, AAAS, AAGAB, AAMDC, AANAT, AARSD1, AASDHPPT, AATBC, AATF, ABAT, ABCA10, ABCA17P, ABCA3, ABCA5, ABCA9, ABCB10, ABCB6, ABCB9, ABCC1, ABCC3, ABCF1, ABHD12, ABHD12B,
ABHD18, ABHD2, ABHD5, ABL1, ABL2, ABLIM1, ABR, ABRAXAS2, ABT1, ABTB1, ABTB2, AC002470.1, AC002558.3, AC002563.1, AC003092.1, AC003685.1, AC004054.1, AC004076.2, AC004156.1, AC004241.4, AC004771.3, AC004803.1, AC004817.3, AC004825.2, AC004839.2,
AC004869.2, AC004870.2, AC004895.1, AC004908.2, AC005154.4, AC005229.4, AC005256.1, AC005306.1, AC005332.1, AC005342.1, AC005355.1, AC005523.1, AC005614.1, AC005632.3, AC005696.1, AC005703.1, AC005736.2, AC005759.1, AC005785.1, AC005837.4, AC005912.2, AC005920.1, AC005972.1, AC005972.3, AC006305.2,
AC006483.2, AC007513.1, AC007686.3, AC007950.2, AC007953.1, AC008063.2, AC008147.1, AC008438.2, AC008443.4, AC008572.1, AC008608.2, AC008662.1, AC008676.1, AC008734.2, AC008735.2, AC008738.1, AC008991.1, AC009063.1, AC009065.1, AC009065.5, AC009093.4, AC009126.1, AC009133.2, AC009133.4, AC009163.7,
AC009309.1, AC009318.2, AC009560.1, AC009630.2, AC009961.1, AC010163.2, AC010198.1, AC010201.1, AC010271.2, AC010327.5, AC010333.3, AC010336.1, AC010504.1, AC010547.2, AC010735.2, AC010913.1, AC010997.3, AC011468.5, AC011498.3, AC011601.1, AC011773.1, AC011815.1, AC012065.1, AC012150.2, AC012358.3,
AC012462.2, AC012613.2, AC012615.1, AC013451.2, AC013549.3, AC013565.3, AC015802.4, AC015813.1, AC015819.2, AC015849.2, AC015912.3, AC015936.2, AC016027.1, AC016257.1, AC016738.1, AC016773.1, AC016831.1, AC017048.3, AC017083.1, AC018521.2, AC018521.3, AC018742.1, AC018761.2, AC019254.2, AC019349.1,
AC020900.1, AC020978.4, AC021594.2, AC022007.1, AC022034.4, AC022098.2, AC022140.1, AC022364.1, AC022509.3, AC022509.4, AC022613.3, AC023310.4, AC024267.6, AC024575.1, AC024941.1, AC025031.4, AC025048.1, AC025262.1, AC025576.1, AC026191.1, AC026202.2, AC026316.2, AC026458.2, AC026471.1, AC026495.1,
AC026691.1, AC027644.3, AC027801.3, AC034223.1, AC048341.2, AC051619.6, AC051619.8, AC051649.1, AC053503.5, AC055720.2, AC064801.1, AC064805.1, AC067930.1, AC068234.3, AC068418.1, AC068473.5, AC068675.1, AC068790.2, AC068790.5, AC069213.1, AC073046.1, AC073263.2, AC073283.2, AC073389.1, AC073486.1,
AC073842.2, AC073957.1, AC074212.1, AC078846.1, AC078850.2, AC079305.1, AC079305.3, AC079385.3, AC080078.1, AC080129.1, AC083801.2, AC083843.2, AC083880.1, AC083900.1, AC084018.1, AC084018.2, AC084346.1, AC084871.1, AC087190.2, AC087289.5, AC087388.1, AC087521.3, AC087627.1, AC090360.1, AC090409.1,
AC090527.3, AC090607.5, AC090679.2, AC090970.2, AC091096.1, AC091212.1, AC091271.1, AC091820.2, AC091965.1, AC091979.2, AC092143.2, AC092265.1, AC092422.1, AC092435.1, AC092468.1, AC092802.3, AC092807.1, AC092807.3, AC092944.1, AC093010.2, AC093249.2, AC093512.1, AC096536.2, AC096920.1, AC097372.1,
AC098934.4, AC099066.1, AC099314.1, AC099343.2, AC099541.1, AC100793.2, AC100835.1, AC100871.2, AC103724.3, AC104695.4, AC104777.1, AC104961.1, AC105020.6, AC105137.2, AC106028.2, AC106037.3, AC106706.1, AC107884.2, AC107993.1, AC108463.3, AC108751.4, AC108752.1, AC110285.5, AC110769.2, AC111149.2,
AC111198.1, AC112220.2, AC112721.2, AC112907.3, AC113608.2, AC114271.1, AC114803.1, AC114956.3, AC115102.1, AC117383.1, AC117394.2, AC118553.1, AC118755.1, AC120024.1, AC123595.1, AC123595.2, AC124067.1, AC124276.1, AC125494.1, AC127522.1, AC128709.1, AC132872.2, AC133106.1, AC133644.2, AC135050.5,
AC135178.4, AC135782.3, AC137834.2, AC138466.1, AC139530.1, AC142472.1, AC144450.1, AC144831.1, AC145285.3, AC233992.3, AC242426.2, AC242426.3, AC242988.1, AC243585.2, AC243829.2, AC245014.3, AC245052.1, AC245140.2, AC254633.1, ACACA, ACAD11, ACAD8, ACAD9, ACADM, ACADSB,
ACAP2, ACAP3, ACBD3, ACBD5, ACLY, ACOT13, ACOT2, ACOT7, ACOT9, ACOX1, ACOX2, ACOX3, ACP5, ACSF2, ACSF3, ACSL1, ACSS1, ACSS2, ACTB, ACTG1, ACTL6A, ACTN1, ACTN1-DT, ACTN3, ACTR1A,
ACTR3, ACTR3-AS1, ACTR5, ACVR1, ACVR2A, ACYP2, ADAM10, ADAM15, ADAM17, ADAM18, ADAMTS16, ADAMTS16-DT, ADAMTS3, ADAMTS6, ADAMTS7P4, ADAP1, ADAP2, ADAR, ADAT2, ADCK5, ADCY2, ADCY7, ADCY8, ADGRA3, ADGRE1,
ADGRE3, ADGRF4, ADGRG1, ADGRL1, ADGRL1-AS1, ADH5, ADI1, ADK, ADM, ADM2, ADNP, ADO, ADORA1, ADPGK, ADPRM, ADPRS, ADRA2B, ADRM1, ADSL, ADSS1, ADTRP, AF064860.1, AF124730.1, AF129075.2, AF213884.3,
AFAP1, AFAP1-AS1, AFF1, AFG1L, AFMID, AFTPH, AGAP1, AGAP2-AS1, AGAP3, AGBL5, AGBL5-AS1, AGGF1, AGL, AGO2, AGPAT1, AGPAT5, AGRN, AGTPBP1, AGTRAP, AHCTF1, AHCY, AHCYL1, AHCYL2, AHI1, AHI1-DT,
AHNAK, AHRR, AHSA1, AIDA, AIFM2, AIG1, AIRIM, AJUBA, AK2, AK3, AK4, AK5, AK7, AKAP1, AKAP1-DT, AKAP10, AKAP8, AKAP9, AKIRIN1, AKNA, AKNAD1, AKR1B1, AKT1S1, AL008635.1, AL020996.1,
AL021920.1, AL023803.3, AL031432.3, AL031665.2, AL031714.1, AL031848.1, AL032821.1, AL033381.1, AL033381.2, AL034376.2, AL049569.1, AL049597.2, AL049796.1, AL050403.2, AL109811.4, AL109976.1, AL121612.1, AL121761.1, AL121790.2, AL121906.1, AL121987.1, AL132711.1, AL135905.1, AL136131.3, AL136301.1,
AL136309.4, AL136376.1, AL136982.7, AL137002.1, AL137060.3, AL137071.1, AL137802.2, AL137856.1, AL139035.1, AL139142.1, AL139246.4, AL139288.1, AL139420.2, AL157400.5, AL157813.1, AL157888.1, AL157904.1, AL158071.4, AL158151.3, AL158152.2, AL160313.1, AL161640.1, AL161757.5, AL161937.1, AL162171.1,
AL163953.1, AL353612.1, AL353708.1, AL353771.1, AL353801.3, AL353803.2, AL353803.4, AL354707.1, AL355472.2, AL356309.1, AL356753.1, AL357033.3, AL357078.1, AL357314.1, AL357673.2, AL358115.1, AL358613.2, AL358790.1, AL358933.1, AL359258.2, AL359397.1, AL359636.2, AL359711.2, AL360012.1, AL360182.2,
AL360268.1, AL365356.4, AL391497.1, AL392046.1, AL445490.1, AL449266.1, AL450992.1, AL451085.1, AL513211.1, AL513314.2, AL513523.3, AL589739.1, AL590714.1, AL590787.1, AL592166.1, AL592430.2, AL596094.1, AL606468.1, AL627171.1, AL645941.1, AL645941.3, AL669970.2, AL691403.2, AL691482.3, AL732314.6,
ALDH18A1, ALDH1A2, ALDH3A2, ALDH3B1, ALDH4A1, ALDH5A1, ALDH7A1, ALDH7A1P1, ALDOA, ALDOC, ALG14, ALG3, ALG5, ALG6, ALG9, ALKBH2, ALKBH3-AS1, ALKBH5, ALKBH7, ALOX5, ALOX5AP, ALYREF, AMANZI, AMD1, AMOTL2,
AMPD2, AMPD3, AMZ1, AMZ2, AMZ2P1, ANAPC1, ANAPC11, ANAPC13, ANAPC16, ANAPC2, ANAPC5, ANAPC7, ANG, ANGPT1, ANGPTL4, ANGPTL6, ANGPTL8, ANK2, ANK3, ANKH, ANKMY2, ANKRA2, ANKRD1, ANKRD11, ANKRD11-AS2,
ANKRD12, ANKRD13A, ANKRD13C, ANKRD13C-DT, ANKRD16, ANKRD17, ANKRD17-DT, ANKRD18B, ANKRD26, ANKRD28, ANKRD30A, ANKRD33B, ANKRD37, ANKRD46, ANKRD55-AS1, ANKRD60, ANKS1B, ANKS3, ANKUB1, ANKZF1, ANLN, ANO10, ANO6, ANO8, ANOS1,
ANP32E, ANTXR2, ANXA11, ANXA2, ANXA4, ANXA5, ANXA6, AOPEP, AOX1, AP000347.2, AP000350.5, AP000439.3, AP000640.1, AP000781.1, AP000894.4, AP001021.3, AP001046.1, AP001160.3, AP001178.1, AP001178.3, AP001189.4, AP001267.2, AP001269.4, AP001363.2, AP001412.1,
AP001437.1, AP001453.1, AP001596.1, AP001615.1, AP001970.1, AP001972.4, AP002008.1, AP002478.2, AP003064.2, AP003068.1, AP003068.3, AP003119.1, AP003419.2, AP003419.3, AP003555.1, AP005137.2, AP005264.1, AP005329.3, AP006295.1, AP006748.1, AP1G2, AP1S1, AP1S3, AP2B1, AP2S1,
AP3D1, AP3M1, AP3M2, AP3S1, AP3S2, AP4B1, AP4E1, AP4M1, APAF1, APBA2, APBB1IP, APBB3, APC, APCDD1L, APCDD1L-DT, APEX1, APIP, APLN, APOA1, APOA2, APOL1, APOLD1, APP, APP-DT, APPBP2,
APPL1, APRT, AQP11, AQP4, ARAP1, ARAP2, ARB2A, ARF1, ARF4, ARF6, ARFGAP3, ARFGEF2, ARFGEF3, ARFIP1, ARFIP2, ARFRP1, ARG1, ARG2, ARHGAP1, ARHGAP12, ARHGAP15, ARHGAP19, ARHGAP19-SLIT1, ARHGAP20, ARHGAP21,
ARHGAP22, ARHGAP24, ARHGAP26, ARHGAP27, ARHGAP29-AS1, ARHGAP31, ARHGAP31-AS1, ARHGAP32, ARHGAP45, ARHGAP5, ARHGAP6, ARHGDIA, ARHGEF12, ARHGEF16, ARHGEF17, ARHGEF17-AS1, ARHGEF2, ARHGEF2-AS1, ARHGEF2-AS2, ARHGEF3, ARHGEF37, ARHGEF6, ARHGEF7, ARID1A, ARID1B,
ARID2, ARID4A, ARID4B, ARID5A, ARID5B, ARIH1, ARK2C, ARL1, ARL10, ARL14EP, ARL14EPL, ARL3, ARL4A, ARL4C, ARL5B, ARL6, ARL6IP4, ARL6IP6, ARMC10, ARMC5, ARMC8, ARMC9, ARMH3, ARMH4, ARNT2,
ARPC4, ARPC4-TTLL3, ARPP19, ARPP21-AS1, ARRDC1, ARRDC2, ARRDC3, ARSB, ARSK, ARV1, ASAH1, ASAP1, ASAP2, ASAP3, ASB1, ASB16-AS1, ASB2, ASCC1, ASCC3, ASCL5, ASF1B, ASGR1, ASH1L, ASL, ASNSD1,
ASPH, ASPSCR1, ASS1, ASXL1, ASXL2, ATAD1, ATAD2, ATAD2B, ATAD3A, ATF2, ATF3, ATF5, ATF7, ATF7-NPFF, ATG10, ATG101, ATG12, ATG14, ATG16L1, ATG16L2, ATG2A, ATG3, ATG4B, ATG4C, ATG4D,
ATG9A, ATIC, ATL1, ATL2, ATOSA, ATP11B, ATP13A1, ATP13A2, ATP13A3, ATP13A4, ATP1B1, ATP1B3, ATP23, ATP2A2, ATP2B4, ATP2C1, ATP5F1B, ATP5IF1, ATP5MC2, ATP5MF, ATP5MF-PTCD1, ATP5PO, ATP6AP1, ATP6AP1-DT, ATP6V0A1,
ATP6V0D1, ATP6V0D1-DT, ATP6V0E1, ATP6V1A, ATP6V1B2, ATP6V1D, ATP6V1E2, ATP6V1H, ATP8A1, ATP8B3, ATP9B, ATPAF1, ATPAF2, ATPSCKMT, ATR, ATRAID, ATRN, ATXN1, ATXN10, ATXN2L, ATXN7, ATXN7L1, ATXN7L3, AUP1, AURKA,
AURKAIP1, AVIL, AVL9, AVPI1, AXDND1, AXIN2, AXL, AZI2, AZIN1, AZIN2, B2M, B3GALNT1, B3GALT4, B3GALT5, B3GALT6, B3GAT3, B4GALT2, B4GALT3, B4GALT4, B4GALT7, B4GAT1, B4GAT1-DT, B9D1, BABAM2, BACC1,
BAG4, BAG6, BAIAP2, BANF1, BARHL2, BASP1, BASP1-AS1, BAX, BAZ1A, BAZ1B, BAZ2B, BBC3, BBOX1, BBS12, BBX, BCAM, BCAN, BCAN-AS2, BCAP29, BCAR3, BCAS3, BCAS4, BCAT1, BCAT2, BCCIP,
BCKDHA, BCKDHB, BCKDK, BCL10, BCL11A, BCL11B, BCL2A1, BCL2L1, BCL2L13, BCL2L2, BCL2L2-PABPN1, BCL3, BCL6, BCL9, BCR, BDH1, BECN1, BEND6, BEST3, BET1, BFSP1, BHLHE40, BHLHE40-AS1, BHLHE41, BICC1,
BICD1, BID, BIN1, BIRC2, BIRC3, BIRC5, BIRC7, BLM, BLOC1S1, BLOC1S2, BLOC1S3, BLOC1S4, BLOC1S6, BLTP2, BLZF1, BMAL2, BMI1, BMP1, BMP6, BMP7, BMS1, BMS1P4, BMS1P4-AGAP5, BNC2, BNC2-AS1,
BNIP1, BNIP3, BNIP3L, BNIP3P35, BOLA1, BOLA3, BOLA3-DT, BOP1, BORCS5, BORCS7, BPHL, BPIFB2, BRAT1, BRD2, BRD4, BRD9, BRDT, BRI3BP, BRINP2, BRIX1, BRK1, BRMS1L, BROX, BRPF1, BRPF3,
BRSK2, BRWD1, BRWD3, BSCL2, BSDC1, BTAF1, BTBD16, BTBD19, BTBD9, BTG1, BTLA, BTNL12P, BUD23, BX284668.6, BZW2, C10orf67, C10orf88, C10orf90, C10orf95-AS1, C11orf24, C11orf52, C11orf68, C11orf86, C11orf91, C11orf98,
C12orf57, C12orf76, C15orf61, C16orf95, C16orf95-DT, C16orf96, C17orf75, C19orf12, C19orf38, C19orf67, C1GALT1, C1orf146, C1orf174, C1orf21, C1orf21-DT, C1orf220, C1orf226, C1orf50, C1orf52, C1orf53, C1QBP, C1QL1, C1QTNF1, C1QTNF12, C1QTNF7,
C2, C20orf141, C21orf91, C22orf39, C22orf46P, C2CD3, C2CD5, C2orf42, C2orf68, C2orf76, C3, C3orf38, C3orf52, C4BPB, C4orf33, C4orf36, C5orf15, C6, C6orf120, C6orf141, C6orf58, C6orf62, C7orf78, C8orf33, C8orf58,
C9, C9orf163, C9orf43, C9orf78, CA14, CA2, CA5BP1, CA9, CAAP1, CABCOCO1, CABIN1, CACNA1A, CACNA2D4, CACNB3, CACNG6, CAD, CADM1, CALCOCO1, CALD1, CALHM6, CALM1, CALR, CALU, CAMK1D, CAMK2D,
CAMK2N1, CAMK2N2, CAMLG, CAMSAP2, CAMTA2, CAND1, CANX, CAP1, CAP2, CAPN1, CAPN1-AS1, CAPN2, CAPN7, CAPN8, CAPRIN2, CAPS2, CAPZA2, CAPZB, CARD10, CARD19, CARMIL1, CARS1, CASC11, CASC3, CASKIN2,
CASP7, CASP8, CASP9, CAST, CASTOR3P, CASZ1, CATSPER2P1, CATSPERD, CAV1, CBFB, CBLL1, CBX1, CBX3, CBX3P2, CBX4, CBX8, CC2D1B, CCAR2, CCDC106, CCDC107, CCDC110, CCDC12, CCDC122, CCDC124, CCDC125,
CCDC126, CCDC137, CCDC14, CCDC149, CCDC157, CCDC159, CCDC162P, CCDC163, CCDC167, CCDC174, CCDC18, CCDC183, CCDC190, CCDC192, CCDC196, CCDC198, CCDC38, CCDC47, CCDC57, CCDC59, CCDC6, CCDC7, CCDC78, CCDC85C, CCDC86,
CCDC88A, CCDC9, CCDC90B, CCDC91, CCDC92, CCDC9B, CCDST, CCHCR1, CCL26, CCL28, CCM2, CCN1, CCN2, CCN3, CCN5, CCNA2, CCND1, CCND3, CCNG2, CCNH, CCNI, CCNL1, CCNL2, CCNP, CCNT2,
CCNY, CCNYL2, CCR10, CCR7, CCSAP, CCSER1, CCT2, CCT3, CCT4, CCT5, CCT6B, CCT7P2, CCT8, CD101-AS1, CD109, CD151, CD163, CD164, CD22, CD276, CD300A, CD36, CD40, CD44, CD47,
CD55, CD58, CD63, CD63-AS1, CD68, CD82, CD99, CDA, CDC14A, CDC14B, CDC16, CDC20, CDC20-DT, CDC25B, CDC37, CDC42, CDC42EP1, CDC42EP3, CDC42EP4, CDC42SE1, CDC50A, CDC7, CDC73, CDCA2, CDCA3,
CDCA7L, CDH1, CDH16, CDH18-AS1, CDH2-AS1, CDH23-AS1, CDH3, CDHR3, CDIP1, CDIPT, CDIPTOSP, CDK1, CDK11A, CDK13, CDK15, CDK17, CDK18, CDK19, CDK2AP2, CDK3, CDK4, CDK5RAP1, CDK5RAP2, CDK6, CDK6-AS1,
CDKL1, CDKN1B, CDKN2A, CDKN2B, CDKN2C, CDKN2D, CDON, CDPF1, CDR2, CDR2-DT, CDS2, CDT1, CDYL, CEACAM16-AS1, CEBPZ, CELF1, CELSR1, CELSR3, CEMP1, CENPA, CENPB, CENPF, CENPH, CENPK, CENPL,
CENPN, CENPO, CENPP, CENPS, CENPS-CORT, CENPU, CEP104, CEP112, CEP135, CEP170, CEP19, CEP192, CEP250, CEP290, CEP295, CEP350, CEP43, CEP57L1, CEP63, CEP76, CEP83, CEP83-DT, CEP85, CEP95, CERK,
CERS5, CERT1, CETN3, CETN3-AS1, CFAP20, CFAP20DC, CFAP276, CFAP36, CFAP418, CFAP65-AS1, CFAP68, CFAP70, CFAP73, CFAP74, CFAP77, CFAP91, CFAP96, CFAP99, CFDP1, CFL1, CFL1P1, CFLAR, CFLAR-AS1, CGGBP1, CGRRF1,
CHAF1A, CHCHD10, CHCHD2, CHCHD6, CHCT1, CHD1, CHD1L, CHD2, CHID1, CHILL1, CHIT1, CHKA, CHKB, CHKB-CPT1B, CHKB-DT, CHLSN, CHMP1B, CHMP2A, CHMP2B, CHMP3, CHMP4C, CHMP7, CHN2, CHPF, CHRNA1,
CHST11, CHST15, CHSY1, CHTF8, CHTOP, CHURC1, CHURC1-FNTB, CIAO1, CIAO3, CIAPIN1, CIART, CIB1, CIB2, CIC, CILK1, CIMAP3, CIP2A, CIPC, CIRBP, CISD1, CISD2, CISD3, CISTR, CITED2, CKAP2L,
CKS1B, CLASP1, CLCC1, CLCF1, CLCN6, CLCN7, CLDN11, CLDN14-AS1, CLDN2, CLDN4, CLDN6, CLDND2, CLEC2B, CLEC2D, CLEC4OP, CLIC4, CLINT1, CLIP1, CLIP4, CLK2, CLK3, CLK4, CLN8, CLOCK, CLP1,
CLPB, CLPP, CLPSL2, CLPTM1, CLPTM1L, CLPX, CLSTN2, CLTA, CLTC, CLTCL1, CLU, CLUH, CLUL1, CMC2, CMIP, CMTM3, CMTM7, CNBD2, CNDP2, CNEP1R1, CNGB1, CNGB3, CNIH3, CNKSR1, CNKSR2,
CNKSR3, CNN3, CNNM2, CNNM3, CNNM4, CNOT1, CNOT11, CNOT12, CNOT2, CNOT6, CNOT7, CNOT8, CNOT9, CNP, CNPPD1, CNPY2, CNRIP1, CNST, CNTNAP1, CNTNAP2, COA1, COA4, COA5, COA7, COBLL1,
COG1, COG2, COG3, COG5, COG7, COL12A1, COL13A1, COL16A1, COL1A1, COL4A2-AS2, COL6A4P1, COL7A1, COL8A1, COL9A2, COL9A3, COLCA1, COLGALT1, COMMD1, COMMD2, COMMD8, COMMD9, COMT, COMTD1, COP1, COPB2,
COPB2-DT, COPG2, COPS3, COPS5, COPS6, COPS7A, COPS7B, COPZ1, COQ5, COQ7, COQ7-DT, COQ8B, COQ9, CORO1C, CORO2B, CORO7, CORO7-PAM16, COTL1, COX11, COX20, COX4I1, COX5A, COX7A2L, COXFA4L2, CP,
CPA4, CPB1, CPE, CPEB2, CPEB2-DT, CPEB4, CPED1, CPLANE1, CPNE8, CPOX, CPSF1, CPSF2, CPSF3, CPSF7, CPT1B, CPT1C, CR2, CRAT37, CREB1, CREB3, CREB3L4, CREB5, CREBBP, CREBL2, CREBRF,
CRELD1, CREM, CRISPLD1, CRISPLD2, CRK, CRKL, CRLF3, CRLS1, CRNKL1, CROCCP2, CRPPA, CRPPA-AS1, CRTAP, CRY1, CRYAB, CRYBB2P1, CRYBG3, CRYL1, CRYZ, CRYZL1, CS, CSE1L-DT, CSF1, CSGALNACT1, CSKMT,
CSNK1A1, CSNK1D, CSNK1E, CSNK1G3, CSNK2A1, CSPP1, CSRNP1, CSRNP2, CSRP2, CSTB, CSTF1, CT62, CTBP2, CTBS, CTCF, CTDNEP1, CTDP1, CTDP1-DT, CTDSP1, CTDSPL2, CTH, CTHRC1, CTNNA1, CTNNA1-AS1, CTNNB1,
CTNNBL1, CTPS1, CTR9, CTSA, CTSB, CTSH, CTTN, CUEDC1, CUL1, CUL3, CUL4A, CUL9, CUTA, CUX1, CWC25, CWC27, CXADR, CXCL8, CXCR4, CXXC1, CXXC5, CYB561A3, CYB561D1, CYB5B, CYB5D2,
CYB5R2, CYBA, CYC1, CYCS, CYFIP1, CYP1A1, CYP1B1, CYP1B1-AS1, CYP27B1, CYP2R1, CYP39A1, CYP51A1, CYP51A1-AS1, CYP8B1, CYREN, CYRIB, CYTH2, CYTH4, CZIB, CZIB-DT, D2HGDH, DAAM1, DAB1, DAB2, DAG1,
DAGLA, DAGLB, DALRD3, DAP, DAP3, DAPK1, DARS1, DARS1-AS1, DARS2, DAW1, DAXX, DBF4, DBI, DBNDD2, DBNL, DBP, DCAF1, DCAF11, DCAF12, DCAF13, DCAF17, DCAF5, DCAF7, DCAF8, DCAKD,
DCBLD2, DCLK1, DCLRE1B, DCP1A, DCP1B, DCP2, DCPS, DCTN1, DCTN2, DCTN4, DCTN5, DCTN6, DCTN6-DT, DCUN1D3, DCXR, DCXR-DT, DDA1, DDAH2, DDB1, DDB2, DDHD1, DDHD1-DT, DDI2, DDIT3, DDIT4,
DDRGK1, DDX10, DDX17, DDX18, DDX31, DDX3Y, DDX41, DDX42, DDX46, DDX47, DDX5, DDX50, DDX51, DDX54, DDX60L, DEAF1, DECR1, DEDD, DEDD2, DEF6, DEGS1, DELE1, DENND1A, DENND1B, DENND2B,
DENND2C, DENND3, DENND3-AS1, DENND4A, DENND4B, DENND5A, DENND6B, DENR, DEPDC1, DEPP1, DERA, DET1, DFFB, DGAT1, DGAT2, DGAT2-DT, DGCR2, DGCR8, DGKA, DGKD, DGKG, DGKH, DHDDS, DHODH, DHPS,
DHRS13, DHRS2, DHRS3, DHRS9, DHX15, DHX32, DHX35, DHX40, DHX9, DIABLO, DIAPH1, DIDO1, DIMT1, DIP2B, DIPK1A, DIPK1C, DIPK2A, DIRC3, DIS3L, DISC1, DIXDC1, DKK2, DKKL1, DLAT, DLEU2,
DLG1, DLG5, DLGAP1-AS6, DLGAP4-AS1, DLK2, DLX4, DMAC2L, DMBT1, DMC1, DMTF1, DMTF1-AS1, DMXL2, DNAAF10, DNAAF2, DNAAF3, DNAAF5, DNAAF8, DNAH11, DNAI1, DNAI4, DNAI7, DNAJA3, DNAJB1, DNAJB11, DNAJB2,
DNAJB4, DNAJB5, DNAJB9, DNAJC10, DNAJC11, DNAJC14, DNAJC16, DNAJC2, DNAJC27, DNAJC27-AS1, DNAJC30, DNAJC5, DNAJC7, DNAJC9, DNAJC9-AS1, DNER, DNM1L, DNM2, DNMT1, DNMT3B, DNPEP, DNPEP-AS1, DNPH1, DNTTIP1, DNTTIP2,
DOC2A, DOCK10, DOCK2, DOCK6, DOCK7, DOCK7-DT, DOCK8, DOHH, DOK4, DOK7, DONSON, DORIP1, DOT1L, DPCD, DPH5, DPH5-DT, DPP4, DPP8, DPP9, DPY19L1, DPY19L4, DPYS, DPYSL2, DPYSL4, DRAP1,
DRC10, DRC4, DRC8, DRC9, DRG2, DROSHA, DSCC1, DSE, DSN1, DSP, DSP-AS1, DST, DSTYK, DTD1, DTNA, DTNA-AS1, DTNB, DTWD1, DTWD2, DTX3L, DUS1L, DUS3L, DUSP1, DUSP10, DUSP12,
DUSP14, DUSP16, DUSP18, DUSP22, DUSP5, DUSP6, DUSP7, DUSP8, DUT, DUX4L17, DUX4L18, DUX4L33, DVL2, DVL3, DXO, DYNC2LI1, DYNLL1, DYNLL2, DYNLL2-DT, DYNLT1, DYNLT2, DYNLT2B, DYNLT3, DYRK1A, DYSF,
DZANK1, DZIP3, E2F3, E2F5, E2F6, E2F7, E4F1, EBF4, EBLN2, EBLN3P, ECD, ECE1, ECE2, ECH1, ECHDC2, ECI2, ECI2-DT, ECPAS, EDDM3A, EDEM1, EDEM2, EDEM3, EDF1, EDN1, EED,
EEF1A1, EEF1A1P23, EEF1A2, EEF1AKMT3, EEF1D, EEF2, EEF2K, EEF2KMT, EEPD1, EFCAB13, EFCAB14, EFCAB5, EFCAB6, EFCAB6-DT, EFCAB7, EFCC1, EFEMP2, EFHB, EFHC1, EFHD1, EFNA1, EFNA3, EFNA4, EFNA4-EFNA3, EFNA5,
EFR3A, EGFLAM-AS5, EGLN1, EGOT, EGR1, EGR2, EHBP1, EHBP1L1, EHD1, EHMT2, EI24, EID1, EID2B, EIF1AD, EIF1AX, EIF2AK1, EIF2AK3, EIF2AK3-DT, EIF2AK4, EIF2B1, EIF2B4, EIF2D, EIF2S1, EIF3A, EIF3B,
EIF3D, EIF3E, EIF3F, EIF3K, EIF4A1, EIF4A2, EIF4A3, EIF4ENIF1, EIF4G1, EIF4H, EIF5A, EIF5A2, ELANE, ELAPOR1, ELF1, ELF3, ELL, ELOA-AS1, ELOC, ELOVL2, ELOVL2-AS1, ELOVL6, ELP3, ELP5, ELP6,
EMC1, EMC1-AS1, EMC2, EMC3, EMC6, EMC8, EME1, EML3, EMP1, EMSY, EMSY-DT, ENAH, ENC1, ENKUR, ENO1, ENO1-AS1, ENO2, ENO3, ENO4, ENOPH1, ENOSF1, ENPP2, ENPP3, ENSG00000105793, ENSG00000111671,
ENSG00000119812, ENSG00000124224, ENSG00000124593, ENSG00000126861, ENSG00000133961, ENSG00000139323, ENSG00000140650, ENSG00000141858, ENSG00000144785, ENSG00000145979, ENSG00000151067, ENSG00000151327, ENSG00000156273, ENSG00000158747, ENSG00000159216, ENSG00000159239, ENSG00000168129, ENSG00000169093, ENSG00000170919, ENSG00000171570, ENSG00000171714, ENSG00000175841, ENSG00000176700, ENSG00000177337, ENSG00000178636,
ENSG00000178882, ENSG00000181135, ENSG00000181222, ENSG00000181355, ENSG00000182230, ENSG00000182621, ENSG00000183514, ENSG00000184414, ENSG00000184423, ENSG00000186301, ENSG00000186493, ENSG00000188185, ENSG00000196295, ENSG00000196951, ENSG00000197099, ENSG00000197536, ENSG00000198106, ENSG00000198948, ENSG00000202360, ENSG00000203321, ENSG00000203706, ENSG00000203804, ENSG00000204060, ENSG00000204685, ENSG00000205534,
ENSG00000205579, ENSG00000205622, ENSG00000205754, ENSG00000206828, ENSG00000212127, ENSG00000213786, ENSG00000213888, ENSG00000213904, ENSG00000214106, ENSG00000214132, ENSG00000214145, ENSG00000214900, ENSG00000215006, ENSG00000215067, ENSG00000215184, ENSG00000215296, ENSG00000215447, ENSG00000215483, ENSG00000215486, ENSG00000216364, ENSG00000216775, ENSG00000217041, ENSG00000217801, ENSG00000217825, ENSG00000218483,
ENSG00000219491, ENSG00000219604, ENSG00000220131, ENSG00000221990, ENSG00000223508, ENSG00000223653, ENSG00000223725, ENSG00000223782, ENSG00000224063, ENSG00000224086, ENSG00000224157, ENSG00000224167, ENSG00000224301, ENSG00000224311, ENSG00000224361, ENSG00000224415, ENSG00000224441, ENSG00000224490, ENSG00000224579, ENSG00000224614, ENSG00000224616, ENSG00000224647, ENSG00000224671, ENSG00000224727, ENSG00000224807,
ENSG00000224897, ENSG00000224944, ENSG00000225138, ENSG00000225173, ENSG00000225205, ENSG00000225511, ENSG00000225720, ENSG00000225760, ENSG00000225806, ENSG00000225880, ENSG00000225981, ENSG00000226200, ENSG00000226239, ENSG00000226389, ENSG00000226419, ENSG00000226435, ENSG00000226510, ENSG00000226570, ENSG00000226580, ENSG00000226604, ENSG00000226659, ENSG00000226803, ENSG00000226944, ENSG00000227014, ENSG00000227036,
ENSG00000227038, ENSG00000227110, ENSG00000227195, ENSG00000227205, ENSG00000227248, ENSG00000227634, ENSG00000227702, ENSG00000227706, ENSG00000227775, ENSG00000227925, ENSG00000227946, ENSG00000227959, ENSG00000228043, ENSG00000228121, ENSG00000228141, ENSG00000228175, ENSG00000228201, ENSG00000228262, ENSG00000228288, ENSG00000228323, ENSG00000228327, ENSG00000228350, ENSG00000228393, ENSG00000228624, ENSG00000228667,
ENSG00000228750, ENSG00000228782, ENSG00000228816, ENSG00000228917, ENSG00000229155, ENSG00000229259, ENSG00000229388, ENSG00000229539, ENSG00000229647, ENSG00000229666, ENSG00000229692, ENSG00000229694, ENSG00000229704, ENSG00000229931, ENSG00000229947, ENSG00000230021, ENSG00000230024, ENSG00000230091, ENSG00000230140, ENSG00000230185, ENSG00000230385, ENSG00000230438, ENSG00000230530, ENSG00000230641, ENSG00000230647,
ENSG00000230695, ENSG00000230952, ENSG00000231188, ENSG00000231294, ENSG00000231369, ENSG00000231441, ENSG00000231619, ENSG00000231770, ENSG00000231881, ENSG00000231920, ENSG00000232065, ENSG00000232104, ENSG00000232115, ENSG00000232117, ENSG00000232241, ENSG00000232486, ENSG00000232874, ENSG00000233038, ENSG00000233058, ENSG00000233117, ENSG00000233203, ENSG00000233246, ENSG00000233275, ENSG00000233367, ENSG00000233396,
ENSG00000233483, ENSG00000233491, ENSG00000233547, ENSG00000233825, ENSG00000233858, ENSG00000233937, ENSG00000234233, ENSG00000234627, ENSG00000234663, ENSG00000234664, ENSG00000234678, ENSG00000234680, ENSG00000234685, ENSG00000234695, ENSG00000234784, ENSG00000235010, ENSG00000235159, ENSG00000235420, ENSG00000236021, ENSG00000236136, ENSG00000236200, ENSG00000236269, ENSG00000236318, ENSG00000236420, ENSG00000236527,
ENSG00000236591, ENSG00000236636, ENSG00000236658, ENSG00000236751, ENSG00000237259, ENSG00000237352, ENSG00000237642, ENSG00000237854, ENSG00000237864, ENSG00000237945, ENSG00000238290, ENSG00000239112, ENSG00000239332, ENSG00000239523, ENSG00000239917, ENSG00000239969, ENSG00000240063, ENSG00000240875, ENSG00000241143, ENSG00000241690, ENSG00000242073, ENSG00000242147, ENSG00000242162, ENSG00000242242, ENSG00000242598,
ENSG00000242770, ENSG00000243243, ENSG00000243593, ENSG00000244167, ENSG00000244480, ENSG00000244513, ENSG00000244541, ENSG00000244556, ENSG00000244619, ENSG00000244879, ENSG00000245281, ENSG00000245322, ENSG00000245750, ENSG00000245904, ENSG00000245958, ENSG00000246334, ENSG00000246877, ENSG00000246982, ENSG00000247199, ENSG00000247324, ENSG00000248118, ENSG00000248121, ENSG00000248275, ENSG00000248461, ENSG00000248587,
ENSG00000248647, ENSG00000248692, ENSG00000248807, ENSG00000248861, ENSG00000248884, ENSG00000248996, ENSG00000249085, ENSG00000249141, ENSG00000249249, ENSG00000249345, ENSG00000249590, ENSG00000249673, ENSG00000249679, ENSG00000249740, ENSG00000249774, ENSG00000249898, ENSG00000250115, ENSG00000250222, ENSG00000250264, ENSG00000250362, ENSG00000250576, ENSG00000250658, ENSG00000250666, ENSG00000250727, ENSG00000250762,
ENSG00000250770, ENSG00000250771, ENSG00000250815, ENSG00000250979, ENSG00000251003, ENSG00000251131, ENSG00000251161, ENSG00000251209, ENSG00000251301, ENSG00000251537, ENSG00000252211, ENSG00000252284, ENSG00000252868, ENSG00000253111, ENSG00000253125, ENSG00000253227, ENSG00000253242, ENSG00000253257, ENSG00000253320, ENSG00000253330, ENSG00000253395, ENSG00000253512, ENSG00000253549, ENSG00000253552, ENSG00000253633,
ENSG00000253669, ENSG00000253695, ENSG00000253720, ENSG00000253819, ENSG00000253852, ENSG00000253912, ENSG00000254010, ENSG00000254027, ENSG00000254034, ENSG00000254255, ENSG00000254286, ENSG00000254498, ENSG00000254552, ENSG00000254553, ENSG00000254635, ENSG00000254732, ENSG00000254779, ENSG00000254791, ENSG00000254842, ENSG00000254854, ENSG00000254887, ENSG00000254979, ENSG00000255144, ENSG00000255234, ENSG00000255236
